FEZF2+ RNF144A-AS1+ Layer 5 Glutamatergic Neuron CL0000679
Homo sapiens, Enrichr library Azimuth Cell Types 2021

Set type: marker genes of a cell type
Resource: https://azimuth.hubmapconsortium.org/

Genes (10):
CD36, FEZF2, GDNF-AS1, GPC6, GRASLND, GRIK1, IFNG-AS1, LRRC4C, NPSR1, PVT1
